# Heart-hand syndrome, Slovenian type

Organism: Homo sapiens
Source: Harmonizome dataset CTD Gene-Disease Associations
Set type: disease
Association: gene-disease associations by manual literature curation
Measurement: association by literature curation

Heart-hand syndrome of Slovenian type is a rare autosomal dominant form of heart-hand syndrome (see this term), first described in members of a Slovenian family, that is characterized by adult onset, progressive cardiac conduction disease, tachyarrhythmias that can lead to sudden death, dilated cardiomyopathy and brachydactyly, with the hands less severely affected than the feet. Muscle weakness and/or myopathic electromyographic findings have been observed in some cases. (Orphanet Rare Disease Ontology, Orphanet_168796)

Genes (1):
LMNA

Link: http://ctdbase.org/detail.go?type=disease&acc=MESH:C535852
